Organism: Homo sapiens
Source: ChEA3, GTEx co-expression library
Content: the 300 genes whose expression follows the factor's most closely across GTEx samples

Co-expressed genes (300):
ZNF471, SPIN1, TRPC1, ZNF177, FAM66C, PPP1CA, FAM228B, KCTD7, ZNF470, KIDINS220, ZNF568, ZDHHC17, CRYZL1, KPNA5, ZFP2, ZFP90, ATF2, RPRD1A, CDC42BPA, LYPLA2, IFT38, LCA5, FBXL2, DNAJC18, ULK2,
HDGFL3, ZNF583, BLTP1, DDHD2, CLCN6, ZNF610, CPLANE1, CHIC1, ZC3H12B, ZNF135, DUBR, NLGN1, ZBED8, AKT3, ZNF667-AS1, TMEM8B, CEP290, HACE1, ZSCAN18, TNRC6C, VAMP8, CAMSAP2, ZMYND11, APPBP2, AMZ2P1,
VPS25, ATXN2, PNMA1, FAM161B, RUSC2, DZIP1, NF1, ICA1L, WDR55, MAP9, MICU3, ZNF25, BBS7, APRT, SCAMP2, TCEA2, CPEB1, PTK2, ZDHHC12, KLHDC1, SLC35A2, SLC50A1, MLX, ZNF793, MPDU1,
NUDT22, ZNF415, PRELID3A, DNAL1, APEX2, ZNF582-DT, DCUN1D4, CCDC82, BAK1, MPP2, CSRNP2, RAB28, GPR173, TTLL7, LIFR-AS1, ARHGAP33, KIAA1328, FZD3, IGIP, FLAD1, TERF1, RPS6KC1, NAPRT, BBS1, MAGI2,
JAM3, ZNF391, ZDHHC15, INTU, ZNF512, GPRASP1, LPCAT3, SKP1, ZSCAN26, ZBTB4, ZNF532, RSF1, PCDHB17P, AKAP11, CBX1, ZNF529, PJA2, ZC2HC1A, MARK1, DMWD, GNL1, TEN1, DPP3, CEP126, MAGEH1,
SEC22C, PPP4C, UPF3A, VAMP4, MATR3, FRA10AC1, FRS3, NALCN, TMEM102, APH1A, DMTF1, DNAAF9, TRAF7, ZNF569, RUFY3, MYEF2, MINDY3, PCDHB10, PCNP, DTX3, EID1, ABI2, ZFP37, HDGF, TTBK2,
WDR48, CAPRIN2, LRCH2, ADD1, GARNL3, SLC41A3, MRFAP1, RBSN, CEP97, IFT46, PSD4, LAS1L, FAM218A, TNKS, RUFY2, ZNF528, MPDZ, BRMS1, PAFAH1B1, TRADD, CCDC92, RIMKLB, RRAGB, CALM2, IFT81,
HABP4, PSIP1, LINC00882, BBS5, TLCD5, ZNF483, ARL6, ARL3, SPAG9, SLC25A27, MORF4L1, CNRIP1, GNPDA2, ABT1, PSMB8, ZCCHC18, USP11, ZNF607, GPRASP2, L3MBTL1, SEPTIN7P2, ZBTB7B, SERINC1, PDE1A, TMEM179B,
BICD1, CFAP36, SPART, CLASP2, F11R, TSPYL3, GPALPP1, GET1, ZNF540, SCRN1, NACAD, MACROH2A1, PRELID1, EID2B, RNPEPL1, CARF, ZNF585A, ARF6, CASD1, SOBP, CYB561D2, ZNF781, SLC45A1, KIF3A, GSTK1,
DNM1L, DENND2D, TNFRSF10A, ZNF461, CASC15, RTL5, CTSF, TRAF3IP2-AS1, RIPK3, AP2B1, HECTD2, MMP16, ANKRD13B, TRIM23, TNIP1, CHP1, PJA1, DCTN1, ZFR, FAM13B, NBEAL2, CNOT11, ZNF285, RNPEP, MAP2K3,
RCN2, SGIP1, POGZ, PRICKLE3, SLC31A1, HNRNPAB, SGCE, FGD5-AS1, POLD4, DYNC2LI1, ORMDL2, TCEAL7, ACOX1, QARS, SQOR, GNG5, CLIC1, POU6F1, CDS2, ZNF638, ZNF790-AS1, GRN, FAM133A, NOP10, NLGN2,
CASP4, TOR3A, SUPT3H, ZFP30, TOGARAM1, RHBDF2, SH3BP1, ALG3, RPIA, TRIM14, GPRASP3, ARMCX4, KATNAL1, TCEAL3, BRD10, GRIK5, MTFP1, BOLA3-DT, USP51, CLN3, ANKS3, PLEKHA3, CAMLG, CELF6, MPRIP

Transcription factor: ZFP28 (ZFP28 zinc finger protein)
